# polyhydramnios

Organism: Rattus norvegicus
Source: Rat Genome Database disease ontology annotations
Evidence codes: ISO sequence orthology

A placenta disease that is characterized by an excess of amniotic fluid in the amniotic sac.

Genes annotated directly (76):
- Fbn2 (fibrillin 2): ISO from ClinVar PMID:28492532
- Myo15a (myosin XVA): ISO from ClinVar PMID:24033266
- Eftud2 (elongation factor Tu GTP binding domain containing 2): ISO from ClinVar PMID:24470203
- Col1a1 (collagen type I alpha 1 chain): ISO from ClinVar PMID:12362985
- Dnah11 (dynein, axonemal, heavy chain 11): ISO from ClinVar PMID:17576681
- Magel2 (MAGE family member L2): ISO from ClinVar PMID:25473036
- Cited2 (Cbp/p300 interacting transactivator with ED-rich tail 2): ISO from ClinVar PMID:25741868
- Clcnkb (chloride voltage-gated channel Kb): ISO from ClinVar PMID:25741868
- Pus7 (pseudouridine synthase 7): ISO from ClinVar PMID:25741868
- Cc2d2a (coiled-coil and C2 domain containing 2A): ISO from ClinVar PMID:16199547
- Gldn (gliomedin): ISO from ClinVar PMID:25741868
- Lztr1 (leucine zipper like post translational regulator 1): ISO from ClinVar PMID:24362817
- Myh6 (myosin heavy chain 6): ISO from ClinVar PMID:25741868
- Shh (sonic hedgehog signaling molecule): ISO from ClinVar PMID:25741868
- Pms2 (PMS1 homolog 2, mismatch repair system component): ISO from ClinVar PMID:21376568
- Prmt7 (protein arginine methyltransferase 7): ISO from ClinVar PMID:25741868
- Alg8 (ALG8, alpha-1,3-glucosyltransferase): ISO from ClinVar PMID:23806237
- Sh3bp4 (SH3-domain binding protein 4): ISO from ClinVar PMID:25741868
- Ube3b (ubiquitin protein ligase E3B): ISO from ClinVar PMID:25741868
- Mks1 (MKS transition zone complex subunit 1): ISO from ClinVar PMID:16415886
- Ctsa (cathepsin A): ISO from ClinVar PMID:15110321
- Pign (phosphatidylinositol glycan anchor biosynthesis, class N): ISO from ClinVar PMID:25741868
- Ap4m1 (adaptor related protein complex 4 subunit mu 1): ISO from ClinVar PMID:17576681
- Ptpn11 (protein tyrosine phosphatase, non-receptor type 11): ISO from ClinVar PMID:11992261
- Piezo1 (piezo-type mechanosensitive ion channel component 1): ISO from ClinVar PMID:25741868
- Notch2 (notch receptor 2): ISO from ClinVar PMID:25741868
- Chat (choline O-acetyltransferase): ISO from ClinVar PMID:25741868
- Cntnap1 (contactin associated protein 1): ISO from ClinVar PMID:25741868
- Flna (filamin A): ISO from ClinVar PMID:25741868
- Cep120 (centrosomal protein 120): ISO from ClinVar PMID:25251415
- Tpm3 (tropomyosin 3): ISO from ClinVar PMID:25741868
- Arfgef1 (ARF guanine nucleotide exchange factor 1): ISO from ClinVar PMID:25741868
- Klhl40 (kelch-like family member 40): ISO from ClinVar PMID:23746549
- Pmm2 (phosphomannomutase 2): ISO from ClinVar PMID:11156536
- Cftr (CF transmembrane conductance regulator): ISO from ClinVar PMID:10639207
- Kmt2d (lysine methyltransferase 2D): ISO from ClinVar PMID:20711175
- Stxbp1 (syntaxin binding protein 1): ISO from ClinVar PMID:23708187
- Kcnj1 (potassium inwardly-rectifying channel, subfamily J, member 1): ISO from ClinVar PMID:11318951
- Tmem260 (transmembrane protein 260): ISO from ClinVar PMID:25741868
- C2cd3 (C2 domain containing 3 centriole elongation regulator): ISO from ClinVar PMID:25741868
- Cep290 (centrosomal protein 290): ISO from ClinVar PMID:25741868
- Nek1 (NIMA-related kinase 1): ISO from ClinVar PMID:25741868
- Nras (NRAS proto-oncogene, GTPase): ISO from ClinVar PMID:23334668
- Rit1 (Ras-like without CAAX 1): ISO from ClinVar PMID:23791108
- Slc12a1 (solute carrier family 12 member 1): ISO from ClinVar PMID:25741868
- Vac14 (VAC14 component of PIKFYVE complex): ISO from ClinVar PMID:25741868
- Adamts3 (ADAM metallopeptidase with thrombospondin type 1, motif 3): ISO from ClinVar PMID:30450763
- Map2k2 (mitogen activated protein kinase kinase 2): ISO from ClinVar PMID:17366577
- Pacs1 (phosphofurin acidic cluster sorting protein 1): ISO from ClinVar PMID:25741868
- Acta1 (actin, alpha 1, skeletal muscle): ISO from ClinVar PMID:25741868
- Alg14 (ALG14, UDP-N-acetylglucosaminyltransferase subunit): ISO from ClinVar PMID:25741868
- Aars2 (alanyl-tRNA synthetase 2, mitochondrial): ISO from ClinVar PMID:21549344
- Gatad2b (GATA zinc finger domain containing 2B): ISO from ClinVar PMID:25741868
- Zc4h2 (zinc finger C4H2-type containing): ISO from ClinVar PMID:25741868
- Map2k1 (mitogen activated protein kinase kinase 1): ISO from ClinVar PMID:12370306
- Crebbp (CREB binding lysine acetyltransferase): ISO from ClinVar PMID:25741868
- Nalcn (sodium leak channel, non-selective): ISO from ClinVar PMID:25683120
- Amer1 (APC membrane recruitment protein 1): ISO from ClinVar PMID:19079258
- Foxp4 (forkhead box P4): ISO from ClinVar PMID:25741868
- Sos1 (SOS Ras/Rac guanine nucleotide exchange factor 1): ISO from ClinVar PMID:16267129
- Bltp1 (bridge-like lipid transfer protein family member 1): ISO from ClinVar PMID:25741868
- Hcfc1 (host cell factor C1): ISO from ClinVar PMID:25741868
- Wapl (WAPL cohesin release factor): ISO from ClinVar PMID:25741868
- Insr (insulin receptor): ISO from ClinVar PMID:25741868
- Fgfr3 (fibroblast growth factor receptor 3): ISO from ClinVar PMID:10053006
- Kdm5b (lysine demethylase 5B): ISO from ClinVar PMID:25741868
- Asxl1 (ASXL transcriptional regulator 1): ISO from ClinVar PMID:25741868
- Slc26a3 (solute carrier family 26 member 3): ISO from ClinVar PMID:19861545
- Cdk13 (cyclin-dependent kinase 13): ISO from ClinVar PMID:25741868
- Lnpep (leucyl and cystinyl aminopeptidase): ISO PMID:1789335
- Fgd1 (FYVE, RhoGEF and PH domain containing 1): ISO from ClinVar PMID:25741868
- Chd7 (chromodomain helicase DNA binding protein 7): ISO from ClinVar PMID:16155193
- Igf2 (insulin-like growth factor 2): ISO from CTD PMID:9349812
- Clpb (ClpB family mitochondrial disaggregase): ISO from ClinVar PMID:16199547
- Kat6b (lysine acetyltransferase 6B): ISO from ClinVar PMID:22265014
- Cyp26b1 (cytochrome P450, family 26, subfamily b, polypeptide 1): ISO from ClinVar PMID:25741868

Genes annotated directly: ISO from ClinVar (17):
- Asxl3 (ASXL transcriptional regulator 3)
- Cacna1c (calcium voltage-gated channel subunit alpha1 C)
- Chmp1a (charged multivesicular body protein 1A)
- Col2a1 (collagen type II alpha 1 chain)
- Dnmt3a (DNA methyltransferase 3 alpha)
- Dyrk1a (dual specificity tyrosine phosphorylation regulated kinase 1A)
- Ep300 (EP300 lysine acetyltransferase)
- Hivep2 (HIVEP zinc finger 2)
- Myrf (myelin regulatory factor)
- Nsd1 (nuclear receptor binding SET domain protein 1)
- Pigl (phosphatidylinositol glycan anchor biosynthesis, class L)
- Ppp2r5d (protein phosphatase 2, regulatory subunit B', delta)
- Rai1 (retinoic acid induced 1)
- Snrnp200 (small nuclear ribonucleoprotein U5 subunit 200)
- Supt5h (SPT5 homolog, DSIF elongation factor subunit)
- Tgds (TDP-glucose 4,6-dehydratase)
- Xylt1 (xylosyltransferase 1)

Further genes annotated to more specific terms (2):
- Hspg2 (heparan sulfate proteoglycan 2)
- Strada (STE20 related adaptor alpha)

Identifier: DOID:8488
Synonyms: hydramnios
Parent terms: is a placenta disease
Child terms with annotated genes: polyhydramnios, megalencephaly, and symptomatic epilepsy (1); Kniest Like Dysplasia Lethal (1)
